Organism: Homo sapiens
Source: Harmonizome dataset TargetScan Predicted Nonconserved microRNA Targets
Set type: microRNA
Association: target gene-microRNA associations predicted using nonconserved miRNA seed sequences
Measurement: association by computational motif search

Genes (38):
LRTM3, MS4A12, TSN, TXNRD3, KCNK6, MS4A7, NSD2, OTUD3, FOXL1, FAM169BP, PTGR3, GRAMD1C, TMEM135, PSD4, WDFY4, CGNL1, CBX5, PEX10, TMCC1, NTRK2, KCNN3, TFRC, S100A10, ADAMTS3, FAM133A,
NCK2, GJB2, CFAP20DC, S1PR1, RTF2, TBX5, SLC7A1, NEURL1, ANTXR2, MRPL4, CHRNB1, ZNF69, CDC42EP2

Set: hsa-miR-4670-5p
Link: http://www.targetscan.org/cgi-bin/targetscan/vert_70/targetscan.cgi?mirg=hsa-miR-4670-5p
